# CSNK1E (casein kinase 1 epsilon)

Organism: Homo sapiens
Source: KEA3, Cheng.PPI library
Content: binding partners compiled by Cheng and colleagues

Interacting proteins (26):
- ANKRD6 (ankyrin repeat domain 6)
- APC (APC regulator of Wnt signaling pathway)
- AXIN1 (axin 1)
- AXIN2 (axin 2)
- BID (BH3 interacting domain death agonist)
- BMAL1 (basic helix-loop-helix ARNT like 1)
- CCNA1 (cyclin A1)
- CRY1 (cryptochrome circadian regulator 1)
- DVL1 (dishevelled segment polarity protein 1)
- DVL2 (dishevelled segment polarity protein 2)
- DVL3 (dishevelled segment polarity protein 3)
- ENTR1 (endosome associated trafficking regulator 1)
- FAM110A (family with sequence similarity 110 member A)
- FAM110C (family with sequence similarity 110 member C)
- MCC (MCC regulator of Wnt signaling pathway)
- MDM2 (MDM2 proto-oncogene)
- OCLN (occludin)
- PER1 (period circadian regulator 1)
- PER2 (period circadian regulator 2)
- PER3 (period circadian regulator 3)
- PPP1R14A (protein phosphatase 1 regulatory inhibitor subunit 14A)
- PRKD2 (protein kinase D2)
- RAD54B (RAD54 homolog B)
- SOCS3 (suppressor of cytokine signaling 3)
- TNS2 (tensin 2)
- YWHAH (tyrosine 3-monooxygenase/tryptophan 5-monooxygenase activation protein eta)
